Organism: Canis lupus familiaris
Source: Gene Ontology annotations
Aspect: biological process
Evidence codes: IEA electronic annotation

Genes annotated directly (1):
- NEMP1 (nuclear envelope integral membrane protein 1): involved in, IEA

GO term: erythrocyte enucleation
The process in which nucleated precursor cells lose their nucleus during erythrocyte maturation.
Identifier: GO:0043131
Parent terms: is a enucleation; part of enucleate erythrocyte maturation
